Relations of Homo sapiens RNU6-50P in curated interaction databases, through Pathway Commons

RNU6-50P interacts with RBM22 (BioGRID) [PMID 22246180].